Organism: Saccharomyces cerevisiae
Source: YeastEnrichr library PPI Hubs BioGRID 2018
Set type: interaction partners of the named gene

Genes (107):
- APM1 (Apm1p)
- ASC1 (40S ribosomal protein RACK1 ASC1)
- BFR1 (Bfr1p)
- BFR2 (rRNA-processing protein BFR2)
- BMS1 (GTPase BMS1)
- BUD21 (Bud21p)
- CBC2 (nuclear cap-binding protein subunit CBC2)
- CBF5 (pseudouridine synthase CBF5)
- CMR1 (Cmr1p)
- CRM1 (exportin CRM1)
- DBP3 (RNA-dependent ATPase DBP3)
- DHH1 (DExD/H-box ATP-dependent RNA helicase DHH1)
- DIP2 (snoRNA-binding rRNA-processing protein DIP2)
- ECM16 (ATP-dependent RNA helicase ECM16)
- EMG1 (18S rRNA pseudouridine methyltransferase)
- ENP1 (snoRNA-binding rRNA-processing protein ENP1)
- ENP2 (ribosome biosynthesis protein ENP2)
- ESF1 (pre-rRNA-processing protein ESF1)
- ESF2 (RNA-binding ATPase activator ESF2)
- FAF1 (Faf1p)
- FAP7 (nucleoside-triphosphatase)
- GIS2 (mRNA-binding translational activator GIS2)
- HAS1 (ATP-dependent RNA helicase HAS1)
- HHF1 (histone H4)
- HHF2 (histone H4)
- HHT1 (histone H3)
- HHT2 (histone H3)
- HTA1 (histone H2A)
- HTA2 (histone H2A)
- IMP3 (snoRNA-binding rRNA-processing protein IMP3)
- KRE33 (ribosome biosynthesis protein KRE33)
- KRI1 (Kri1p)
- LCP5 (small subunit rRNA maturation protein LCP5)
- LDOC1
- MAK21 (RNA-binding ribosome biosynthesis protein MAK21)
- MCM6 (MCM DNA helicase complex subunit MCM6)
- MDR1 (GTPase-activating protein MDR1)
- MMS22 (Mms22p)
- MPP10 (rRNA-processing protein MPP10)
- MPT5 (Mpt5p)
- MRD1 (RNA-binding ribosome biosynthesis protein MRD1)
- MYO1 (myosin 1)
- NAN1 (Nan1p)
- NHP2 (snoRNA-binding protein NHP2)
- NMD2 (Nmd2p)
- NOC4 (ribosome biosynthesis protein NOC4)
- NOP1 (rRNA methyltransferase NOP1)
- NOP14 (snoRNA-binding rRNA-processing protein NOP14)
- NOP15 (rRNA-binding ribosome biosynthesis protein NOP15)
- NOP56 (snoRNP complex protein NOP56)
- NOP58 (RNA-processing protein NOP58)
- NOP6 (Nop6p)
- NUP116 (FG-nucleoporin NUP116)
- ORC1 (origin recognition complex subunit 1)
- PAB1 (polyadenylate-binding protein)
- PRP43 (DEAH-box ATP-dependent RNA helicase PRP43)
- PWP2 (snoRNA-binding rRNA-processing protein PWP2)
- RIO2 (protein kinase RIO2)
- ROK1 (RNA-dependent ATPase ROK1)
- RPC82 (DNA-directed RNA polymerase III subunit C82)
- RPF2 (rRNA-binding ribosome biosynthesis protein RPF2)
- RPL11A (60S ribosomal protein uL5 RPL11A)
- RPL23A (60S ribosomal protein uL14 RPL23A)
- RPL25 (60S ribosomal protein uL23 RPL25)
- RPL28 (60S ribosomal protein uL15 RPL28)
- RPL30 (60S ribosomal protein eL30 RPL30)
- RPL4A (60S ribosomal protein uL4 RPL4A)
- RPL7B (60S ribosomal protein uL30 RPL7B)
- RPL8A (60S ribosomal protein eL8 RPL8A)
- RPP0 (60S ribosomal protein uL10 RPP0)
- RPS0A (40S ribosomal protein uS2 RPS0A)
- RPS11A (40S ribosomal protein uS17 RPS11A)
- RPS11B (40S ribosomal protein uS17 RPS11B)
- RPS13 (40S ribosomal protein uS15 RPS13)
- RPS1A (40S ribosomal protein eS1 RPS1A)
- RPS21A (40S ribosomal protein eS21 RPS21A)
- RPS22A (40S ribosomal protein uS8 RPS22A)
- RPS3 (40S ribosomal protein uS3 RPS3)
- RPS4A (40S ribosomal protein eS4 RPS4A)
- RPS4B (40S ribosomal protein eS4 RPS4B)
- RPS5 (40S ribosomal protein uS7 RPS5)
- RPS7A (40S ribosomal protein eS7 RPS7A)
- RPS8A (40S ribosomal protein eS8 RPS8A)
- RPS8B (40S ribosomal protein eS8 RPS8B)
- RRP12 (mRNA-binding protein RRP12)
- RRP36 (rRNA-processing protein RRP36)
- RRP5 (Rrp5p)
- RRP9 (ribosomal RNA-processing protein RRP9)
- SBP1 (Sbp1p)
- SHE9 (She9p)
- SOF1 (rRNA-processing protein SOF1)
- SPB4 (ATP-dependent RNA helicase SPB4)
- TOM1 (E3 ubiquitin-protein ligase TOM1)
- ULP2 (SUMO protease ULP2)
- UTP10 (snoRNA-binding rRNA-processing protein UTP10)
- UTP13 (U3 snoRNA-associated protein UTP13)
- UTP15 (snoRNA-binding rRNA-processing protein UTP15)
- UTP20 (Utp20p)
- UTP21 (rRNA-processing protein UTP21)
- UTP22 (rRNA-processing protein UTP22)
- UTP30 (Utp30p)
- UTP4 (small subunit rRNA maturation protein UTP4)
- UTP6 (snoRNA-binding rRNA-processing protein UTP6)
- UTP7 (Utp7p)
- VAM6 (Vam6p)
- WTM2 (transcriptional modulator)
- ZBTB8A

Set: KRR1
